CSN1S1
Homo sapiens, Harmonizome dataset Pathway Commons Protein-Protein Interactions

casein alpha s1.  (NCBI Entrez Gene Database, 1446)

Link: http://www.ncbi.nlm.nih.gov/gene/1446
Set type: interacting protein
Association: protein-protein associations from low-throughput or high-throughput protein-protein interaction data
Measurement: association by data aggregation

Genes (17):
HTRA2, KLK6, PRSS2, SAP130, COPS5, STK4, PARK7, CPSF1, TOLLIP, PPM1J, CSNK2A1, COPS7A, CUL4A, CSNK2B, CUL1, PLK1, TTBK1
